GO term: isoprenoid metabolic process
Species: Dictyostelium discoideum
Database: Gene Ontology annotations
Description: The chemical reactions and pathways involving isoprenoid compounds, isoprene (2-methylbuta-1,3-diene) or compounds containing or derived from linked isoprene (3-methyl-2-butenylene) residues.
Identifier: GO:0006720
Synonyms: isoprenoid metabolism
Parent terms: is a lipid metabolic process
Child terms with annotated genes: terpenoid metabolic process (12); isoprenoid biosynthetic process (22); polyprenol metabolic process (1); terpene metabolic process (1)
Aspect: biological process
Evidence codes: IEA electronic annotation

Genes annotated directly (1):
- ggps1 (geranylgeranyl diphosphate synthase 1): involved in, IEA

Further genes annotated to more specific terms (24):
- fps (FDP synthase)
- DDB_G0292666 (hypothetical protein)
- dpm2-1 (dolichyl-phosphate mannosyltransferase 2 regulatory subunit)
- ipi (IDP isomerase)
- hmgB (hmg CoA reductase B)
- DDB_G0291436 (hypothetical protein)
- DDB_G0291450 (hypothetical protein)
- mvd (diphosphomevalonate decarboxylase)
- mvk (mevalonate kinase)
- cas1 (cycloartenol synthase)
- DDB_G0269784 (hypothetical protein)
- hmgA (hmg CoA reductase A)
- dgtB (dolichol-phosphate-mannose synthase)
- DDB_G0288029 (amino acid kinase)
- hgsA (hydroxymethylglutaryl-CoA synthase)
- coq1 (hexaprenyl pyrophosphate synthetase)
- DDB_G0268742 (hypothetical protein)
- DDB_G0274871 (hypothetical protein)
- coq2 (4-hydroxybenzoate nonaprenyltransferase)
- DDB_G0278823 (hypothetical protein)
- dgat2 (diacylglycerol O-acyltransferase 2)
- dpm2-2 (dolichyl-phosphate mannosyltransferase 2 regulatory subunit)
- fdfT (farnesyl-diphosphate farnesyltransferase)
- dgat1 (diacylglycerol O-acyltransferase 1)
